USP21 (Homo sapiens): relations recorded in curated interaction databases

USP21 interacts with ACVR1 (BIND) [PMID 15761153]; ADAMTSL4 (IntAct/BioGRID) [PMID 32296183]; AFDN (IntAct/BioGRID) [PMID 27173435]; AGAP1 (IntAct/BioGRID) [PMID 27173435]; AIM2 (BioGRID) [PMID 34470856]; ANKRD28 (IntAct/BioGRID) [PMID 19615732]; ANKRD34A (IntAct/BioGRID) [PMID 27173435]; ARHGEF2 (BioGRID) [PMID 22298430]; ATXN3 (BioGRID) [PMID 22626734]; AURKA (BioGRID) [PMID 26446837, 33669244]; BAP1 (BioGRID) [PMID 22626734]; BAZ2A (BioGRID) [PMID 26100909]; BEND3 (IntAct/BioGRID) [PMID 19615732, 26100909]; BHLHE40 (BioGRID) [PMID 25202122]; BRCA2 (BioGRID) [PMID 28743957]; CBL (BioGRID) [PMID 23105109]; CBLC (BioGRID) [PMID 23105109]; CBY1 (IntAct/BioGRID) [PMID 27173435]; CDC25B (IntAct/BioGRID) [PMID 27173435]; CDC34 (BioGRID) [PMID 25764917]; CDK16 (IntAct/BioGRID) [PMID 27173435]; CKAP5 (BioGRID) [PMID 22298430]; CPSF6 (IntAct/BioGRID) [PMID 32296183]; CTNNB1 (BioGRID) [PMID 30323974]; CUL3 (BioGRID) [PMID 27621083].
USP21 interacts with DCLK1 (IntAct/BioGRID) [PMID 27173435]; DENND1A (IntAct/BioGRID) [PMID 27173435]; DENND4C (IntAct/BioGRID) [PMID 27173435]; DEPDC1B (IntAct/BioGRID) [PMID 27173435]; DHX58 (BioGRID) [PMID 24493797]; DTX3 (BioGRID) [PMID 23105109]; EFEMP2 (IntAct/BioGRID) [PMID 32296183]; EIF4E2 (IntAct/BioGRID) [PMID 27173435]; ESPL1 (BioGRID) [PMID 22626734]; EXOSC10 (BIND/IntAct/BioGRID/HPRD) [PMID 15231747]; FAM110A (IntAct/BioGRID) [PMID 27173435]; FAM110B (IntAct/BioGRID) [PMID 27173435]; FAM53C (IntAct/BioGRID) [PMID 27173435]; FOXD1 (BioGRID) [PMID 35974001]; FOXM1 (BioGRID) [PMID 30865895]; FOXO3 (BioGRID) [PMID 35338124]; FUCA1 (IntAct/BioGRID) [PMID 19615732]; GAB2 (IntAct/BioGRID) [PMID 27173435]; GATA3 (BioGRID) [PMID 23395819, 33791299]; GIGYF1 (IntAct/BioGRID) [PMID 27173435]; GLI1 (BioGRID) [PMID 27621083]; GLI2 (BioGRID) [PMID 27621083]; GSC (BioGRID) [PMID 31253698]; H2AC18 (BioGRID) [PMID 21179169]; H2AC19 (BioGRID) [PMID 21179169].
USP21 interacts with HDAC4 (IntAct/BioGRID) [PMID 27173435]; HECW2 (BioGRID) [PMID 24163370]; HOXC10 (IntAct/BioGRID) [PMID 32296183]; IFIH1 (BioGRID) [PMID 24493797]; IL33 (BioGRID) [PMID 25197364]; ISG15 (BioGRID) [PMID 21399617, 35962463]; JOSD1 (BioGRID) [PMID 22626734]; KCTD11 (BioGRID) [PMID 27621083]; KCTD3 (IntAct/BioGRID) [PMID 27173435]; KCTD6 (BioGRID) [PMID 27621083]; KCTD9 (IntAct/BioGRID) [PMID 32296183]; KIF13B (IntAct/BioGRID) [PMID 27173435]; KIF1C (IntAct/BioGRID) [PMID 27173435]; KRT40 (IntAct/BioGRID) [PMID 25416956]; KSR1 (IntAct/BioGRID) [PMID 27173435]; LIMA1 (IntAct/BioGRID) [PMID 27173435]; LRFN1 (IntAct/BioGRID) [PMID 27173435]; LRSAM1 (BioGRID) [PMID 23105109]; MAGI1 (IntAct/BioGRID) [PMID 27173435]; MAP3K21 (IntAct/BioGRID) [PMID 27173435]; MAP4 (BioGRID) [PMID 22298430]; MAPK3 (BioGRID) [PMID 27886188]; MAPKAP1 (IntAct/BioGRID) [PMID 27173435]; MARK1 (IntAct/BioGRID) [PMID 19615732, 22298430]; MARK2 (IntAct/BioGRID) [PMID 19615732, 22298430].
USP21 interacts with MARK3 (IntAct/BioGRID) [PMID 19615732, 22298430]; MARK4 (BioGRID) [PMID 19615732]; MAST3 (IntAct/BioGRID) [PMID 27173435]; ME1 (BioGRID) [PMID 34965422]; MELK (IntAct/BioGRID) [PMID 27173435]; MPP1 (BioGRID) [PMID 27621083]; NADK (IntAct/BioGRID) [PMID 27173435]; NANOG (BioGRID) [PMID 27886188, 27956178, 29263902, 30809310]; NF1 (IntAct/BioGRID) [PMID 27173435]; OTUB1 (BioGRID) [PMID 22626734]; OTUB2 (BioGRID) [PMID 22626734]; PCGF6 (BioGRID) [PMID 23105109]; PHLDB2 (IntAct/BioGRID) [PMID 27173435]; PLEKHA7 (IntAct/BioGRID) [PMID 27173435]; PPIB (IntAct/BioGRID) [PMID 19615732]; PPM1H (IntAct/BioGRID) [PMID 27173435]; PPP6R3 (IntAct/BioGRID) [PMID 19615732]; PRKCI (IntAct/BioGRID) [PMID 19615732]; RAB3IP (IntAct/BioGRID) [PMID 27173435]; RAD51 (BioGRID) [PMID 28743957]; RASAL2 (IntAct/BioGRID) [PMID 27173435]; RBCK1 (BioGRID) [PMID 23105109]; RBM45 (IntAct/BioGRID) [PMID 19615732]; RBM8A (IntAct/BioGRID) [PMID 19615732]; RIGI (BioGRID) [PMID 24493797].
USP21 interacts with RIPK1 (BioGRID) [PMID 19910467, 34876703]; RNF144A (BioGRID) [PMID 23105109]; RNF185 (BioGRID) [PMID 23105109]; RPS27A (DIP) [PMID 23201676]; RTKN (IntAct/BioGRID) [PMID 27173435]; SENP3 (BioGRID) [PMID 22626734]; SENP8 (BioGRID) [PMID 22626734]; SH3BP4 (IntAct/BioGRID) [PMID 27173435]; SH3PXD2A (IntAct/BioGRID) [PMID 27173435]; SIPA1L1 (IntAct/BioGRID) [PMID 27173435]; SKP2 (BioGRID) [PMID 34425107]; SLF1 (BioGRID) [PMID 27621083]; SNAI1 (BioGRID) [PMID 31911859]; SRGAP2 (IntAct/BioGRID) [PMID 27173435]; SRSF12 (IntAct/BioGRID) [PMID 27173435]; STAMBP (BioGRID) [PMID 22626734]; SYDE1 (IntAct/BioGRID) [PMID 27173435]; SYNE1 (BioGRID) [PMID 27621083]; SYNE2 (BioGRID) [PMID 27621083]; TBC1D25 (IntAct/BioGRID) [PMID 27173435]; TCF7 (BioGRID) [PMID 31488580]; TESK2 (IntAct/BioGRID) [PMID 27173435]; TGFBR1 (BIND) [PMID 15761153]; TIAM1 (IntAct/BioGRID) [PMID 27173435]; TP53 (BioGRID) [PMID 27561390].
USP21 interacts with TRAF6 (BioGRID) [PMID 20622874]; TRIM23 (BioGRID) [PMID 23105109]; TRIM5 (BioGRID) [PMID 23105109]; TRIM54 (BioGRID) [PMID 22626734]; TRIM63 (BioGRID) [PMID 22626734]; TRIM8 (BioGRID) [PMID 23105109]; TRIM9 (BioGRID) [PMID 23105109]; UBA52 (DIP) [PMID 23201676]; UBB (DIP) [PMID 23201676]; UBC (IntAct/DIP/BioGRID) [PMID 20622874, 21399617, 22195557, 22298430, 22626734, 23201676 and 6 more]; UBE2D1 (BioGRID) [PMID 31951392]; UBE2S (BioGRID) [PMID 20622874]; UCHL1 (IntAct/BioGRID) [PMID 19615732, 22626734, 32814053]; UCHL3 (BioGRID) [PMID 22626734]; UPF3B (IntAct/BioGRID) [PMID 19615732]; USP14 (BioGRID) [PMID 22626734]; USP15 (BioGRID) [PMID 22626734]; USP2 (BioGRID) [PMID 22626734]; USP20 (IntAct/BioGRID) [PMID 19615732, 22626734]; USP28 (BioGRID) [PMID 22626734]; USP33 (BioGRID) [PMID 22626734]; USP4 (BioGRID) [PMID 22626734]; USP48 (IntAct/BioGRID) [PMID 19615732, 33903120]; USP51 (BioGRID) [PMID 22626734]; USP7 (BioGRID) [PMID 22626734].
USP21 interacts with USP8 (BioGRID) [PMID 22626734]; UTRN (IntAct/BioGRID) [PMID 19615732]; WDR47 (BioGRID) [PMID 27621083]; XPO1 (BioGRID) [PMID 21888622]; YOD1 (BioGRID) [PMID 22626734]; YWHAE (BioGRID) [PMID 35271311]; YWHAG (IntAct/BioGRID) [PMID 28514442, 33961781]; YWHAH (IntAct/BioGRID) [PMID 28514442, 33961781]; YWHAZ (BioGRID) [PMID 35271311]; YY1 (BioGRID) [PMID 36285444]; ZBTB21 (IntAct/BioGRID) [PMID 27173435]; ZNF350 (BioGRID) [PMID 27621083]; ZNF638 (IntAct/BioGRID) [PMID 27173435].